Organism: Homo sapiens
Source: Harmonizome dataset Pathway Commons Protein-Protein Interactions
Set type: interacting protein
Association: protein-protein associations from low-throughput or high-throughput protein-protein interaction data
Measurement: association by data aggregation

Genes (2307):
H2BC7, BAG2, RFC4, POTEE, ANXA7, H1-0, ATP5PO, RAMAC, RPL18A, KRT77, CSNK2A1, TUBB2A, LMAN1, ATG16L1, AP2B1, PGGT1B, RACK1, GATAD2B, SDAD1, POP5, PRRC2C, CDK2AP1, PPA1, CDK1, STUB1,
RPL10, CHCHD3, MYO1C, GYS1, TTC9C, NOB1, NSUN4, SMARCA5, KIFBP, NFIC, FXR2, KRT78, LSM14A, EDC4, POLG2, GMPS, DTYMK, MLKL, RBM45, RBBP6, PAIP1, POLR3D, DDX18, NOP2, ATR,
SRSF11, ATP1B3, BAX, ATP1A1, UBA52, PLOD1, EPS15L1, PXN, PSMD11, DHX8, LUC7L3, H2BC12, SON, IQCB1, POLR1A, EIF4A3, DLX4, HMGB3, FAF1, TMEM109, TNRC6A, MELK, ABT1, RPA2, LTV1,
CAVIN1, PABPC4, CHCHD6, PSMD12, PKM, EIF3F, ARHGEF4, YWHAZ, AGO1, DBN1, H2AZ2, ETV6, ATXN10, COXFA4, DHX57, SFPQ, HNRNPAB, FANCI, FGFR3, NR2C2, RPS10, SNRNP70, HNF4A, IKBKB, ESF1,
SHMT2, INTS1, TMPO, ACOX1, LMAN2, TRIM11, EHD1, TRA2A, MRPS16, KIF4A, CSNK2B, CCT3, ALDOA, AGRN, HACD3, DAP3, EXOC1, SLIRP, TUBB, DRG1, SLC25A4, CAMK2G, JAK1, AFG2B, SCAF1,
RPL26L1, MED4, PPP1CC, SRSF9, RPL13A, ACTN4, SLC27A2, RASAL3, DYNC1LI2, YY1, PRKAR2A, FN1, NFATC2IP, DEK, DDX19B, IGSF8, LGALS7B, KEAP1, SDHA, RPL27A, VAMP3, EPHX1, ESRP2, SNW1, HPRT1,
RPS14, FASN, ROCK2, GEMIN5, ARHGEF1, CARM1, MYBBP1A, HMGB2, TBL1XR1, DPF2, CLTCL1, ZNF512B, RNH1, RPL4, RNASEH1, IPO9, EXOSC4, FLCN, HSPG2, DNAJA1, ITCH, MINDY3, YWHAG, TSLIG3A, RBM14,
VCP, PNO1, HNRNPH3, KRT80, MORF4L2, EPDR1, RPL19, TNK1, POLR3A, WIZ, FNIP1, IRGQ, ZFR, IGKV1-5, DGAT2L7P, METTL1, TUBG1, TNPO3, DIDO1, LDLRAP1, STXBP3, RBM19, SYNCRIP, OXSR1, AIMP1,
MAP1A, LASP1, DSG4, BAG6, ADD1, WDR77, APTX, PCF11, ATP5MF, SMARCE1, HMGB1, DNM2, RPL37, SDHB, UQCRC1, PATZ1, EIF3G, KIF11, H2AX, MARK1, EFTUD2, WDR5, NPM1, TSR1, USP10,
SMARCC2, PRPF8, GNB1, EXOSC6, RPL18, SMARCA2, DPH3, RPL30, CUL3, PSMA3, MRPL11, EIF5, MRPS2, RPL35A, TFPI, RPS27, CUL1, STAT2, HSPA12A, S100A8, STOML2, RAB33B, G3BP2, ARHGEF2, TFG,
DICER1, RPS3A, SMU1, BCL7C, PPIA, CAMK1D, TUBA1A, DDX24, SUGT1, RAB14, ITSN2, CHMP2A, MCCC1, FLOT2, ATP5MK, HSPA1B, RPA1, ZC3H14, ADD3, DDX39B, HBG1, IQSEC1, DHX15, NOA1, PFKP,
COMT, PYGL, CHUK, PLS3, PA2G4, PARVA, CNN3, CCT8, FANCD2, SLC4A5, EMD, GTF2I, GVINP1, NOP53, MAP3K11, ATG3, PSMD3, TGM2, GNB1L, RPS13, ZNG1F, BCAP31, TRIM41, EED, PSMD1,
PGAM2, NEK9, RIOK1, EZR, H2AC13, HLA-B, MRPL48, VAT1, CCT7, RPTN, ITGB4, CHTF18, PUM3, TIMM23, TRAP1, CALM1, UBA5, TCOF1, RPL17, MRPL43, ZC3HAV1L, MRPL9, UBC, RPL11, RBM10,
STK10, HSPA4, SRP54, MCM6, MDM2, PLEC, PDCD10, RPL6, CSNK1A1, TMC1, NEK1, ZNF207, HSPBP1, TANK, LETM2, EXOSC5, MACROD1, AIFM1, MAD1L1, PCBP1, ACADM, NOP16, AP3B1, NAA38, HNRNPF,
PTPN11, SNAP29, ICAM1, ANAPC1, PPP2R5C, RPL24, ARPC4, GULP1, CCDC9, H1-5, HSPH1, TM9SF2, AAK1, PRDX4, RPL36A, AP2A1, KRT27, EXOC7, RCOR1, LGALS3BP, TTK, RBM28, PDCD6IP, COX5A, EIF3CL,
DLD, PAFAH1B2, LYAR, HPSE, SAP18, RPSA, PKP1, KLB, HDAC6, PSMA2, CDK2, HNRNPA2B1, HSPA1L, MTAP, KRT15, ANP32B, TNIK, CWC22, GTF2B, NUP153, MLLT11, SLC25A12, EXOSC3, PPP2CB, STAT5B,
BSG, PCNA, GPATCH4, NIBAN2, RPA3, TMED10, ZYX, RBM42, RNMT, RPP38, MAP2K7, USP9X, ACTBL2, PLK1, RPS15, PIAS1, DDX17, MTPN, MYH14, MYH10, NIP7, POLB, FIP1L1, WDR36, H2BC14,
TJP2, DHX16, DSC1, PCCB, BYSL, RPN2, CTCF, STX4, SKIC3, PFN2, IGF2BP2, S100A11, CCT4, GTPBP1, DNAJC9, LETM1, CHD7, PPP1CA, GNL3, MYC, DECR1, RPLP2, PI4KA, ASF1A, MPP1,
HNRNPC, PRDX6, ECH1, SLC3A2, ASAH1, PTK2B, PSMB5, ATP5PF, ACTR1A, SMARCD1, SNRNP40, CCDC124, UBL4A, ATP5F1D, NUMA1, TFB2M, NAP1L1, ATAD3B, PIGK, HNRNPCL1, API5, H2AC14, KIF21A, BLVRB, CKAP4,
NUP88, PRKDC, RPL28, DMAP1, CCDC47, KCTD12, TRA2B, CLIC2, SMARCAL1, NOP9, DUT, PPP2CA, MRPS18C, NDUFS3, GSK3B, PRKAB1, GID8, PTGES3, USP48, TTBK2, DBT, UBE2N, RASSF1, LAMB2, PPP6C,
SEC31A, TNK2, NCBP1, SLC25A6, EIF2S2, HBS1L, POGZ, PABPN1, ANXA4, ATP5F1B, PAN2, NDUFS7, LUC7L2, RCC2, RPS6KA3, GUCY2F, TUBB4A, TUBA1B, TBC1D15, CSNK2A2, PSMA4, NELFCD, NOP14, CHD3, FBL,
HSPA7, KIF2C, STOM, PDIA3, RPS17, HNRNPD, PDIA4, PRPF40A, SERPINB2, RPS10P5, APRT, MARK3, RAB11FIP5, XAB2, METTL13, AGK, RPL3, ACSM3, SRP9, GALE, RCBTB1, C8orf33, FAM186B, SRPX, SIK3,
LLPH, H2AC20, HSDL2, FLG, GEMIN2, KRT6C, KRT76, CTNNA1, POLR2H, RCN2, TF, FAU, SRM, ISY1, ZW10, SMARCAD1, CDC37, FTO, HNRNPL, SNRNP27, ITGA4, DNAJB11, EPPK1, PSMC3, ARSB,
DOCK1, FAR1, RRP1, PSMG2, STK3, RPL34, APOBEC3B, HMGA1, ILK, PAFAH1B3, DDX41, TWF1, GNB3, SMCHD1, SFN, SRSF7, POF1B, MAP4K4, RNF2, SNRPA, THOC1, PARP4, RAD21, MAGED2, BCAS2,
SET, EPS8L2, RPS2, MRPL17, NR2F6, MRPS15, STAG1, H3-3A, HSPA6, RPLP1, FYTTD1, LYZ, RAB11B, COX6C, HAT1, UBE2O, DKC1, DHRS2, COL17A1, PDXK, NCOA7, KRT14, LLGL2, GDI2, DNM1L,
SACM1L, SPCS2, SPTLC1, RNF149, HSP90AA2P, NARS2, GAK, CAND1, M6PR, ARCN1, IDI1, SGPL1, DIS3, GAPDH, EXOSC1, ITGA5, QPCT, PARN, PRKCI, FBXO6, GMDS, SAR1A, MCM3, UPF2, XPO5,
POLR2D, CLPP, WWP1, PRKCD, CDKN2AIP, NIF3L1, DHX36, PCBD1, ASPH, CPSF4, ILF3, FAM91A1, RO60, VPS35, CAPRIN1, RPL21, GLRX3, NUDT21, DHRS7, FARP1, NELFB, SNRPC, GTPBP10, RAB39A, SLC25A5,
CUL9, AAMP, CUL4A, PRKACA, KRT18, NUDT16L1, AHCY, USP39, NDUFAF3, TUBGCP3, CTPS1, RPL37A, CAMSAP3, PCMT1, EXOC2, POLR2I, FOXK1, SLC37A4, LSM12, NCOA5, RAB11A, BABAM1, HNRNPM, PAK1IP1, CHCHD2,
SV2A, SYNE1, SEC11A, SUB1, ARAP1, EIF2B4, NELFE, UBE2Q1, RPS16, AURKA, MAP1LC3A, RPS4X, SNUPN, DAB2, CUL4B, SUMO1, PRPF6, ARF5, PRMT5, XPO1, MARCKSL1, HSD17B10, PIM1, YWHAH, RAB15,
PBRM1, MYCBP2, PEG3, ARF1, SSB, RAB6A, ARNT, SRSF3, SUCLA2, HLTF, ANLN, WDR18, DNAAF4, GAR1, IPO5, EIF3D, IK, SERPINB12, SAR1B, VDAC2, MRPS31, COPB1, ZNF787, STON2, RPL7A,
COPG2, AP2A2, RPS18, FXR1, LSM1, SEC24C, CPSF7, NUAK1, SCAP, RPL36AL, ME2, COPS5, TJP1, ARID3A, PPP1R10, AHSA1, IGF2BP1, DARS1, IMMT, UBR5, SAFB, OSBPL8, VSIG8, CDK9, LSM2,
KRT31, PSMB1, LCP1, EWSR1, ACTN1, THOC2, CPNE1, SCRIB, TRMT6, CACYBP, PNP, HADHB, PDLIM7, CCDC59, SMN2, RBM27, SEC61A1, CAPZB, YBEY, KIFC1, CBX3, RRP12, HSP90AB1, RAB3GAP2, TOP2A,
GART, TOMM22, COA6, FOXK2, EIF4EBP3, VIM, PSME3, ZNF510, TSLIG3C, THRAP3, EIF3A, MCM4, CAPG, LIN7A, RPL23, SRP72, RBM34, SSBP1, NOMO3, HSCB, MAPK8, NOLC1, LRRC59, EEF1D, SEC23A,
BCKDHA, EIF2AK2, PCBP3, MAGOH, ST13, SIRT7, DPM1, KRT17, FEN1, MRTO4, TMEM33, PSMD13, NCAPG, GPI, PARP1, FLNB, TAF12, ERCC4, ERLIN2, PCBP2, PPIG, HIP1, DDOST, S100A16, TSG101,
NUP205, PCM1, TXN2, ACTG1, YBX3, TSN, ATP5PD, ARL15, SLC1A5, ARID1A, PATL1, CTNND1, CSTA, H2BC18, SREK1, ALDH18A1, MAZ, FLII, SF3B4, SUMO3, KRT75, SRP19, SARS1, CTTN, NIPSNAP2,
DUS3L, PACS1, DDX54, STK33, PSMA6, RPS6KB2, CNP, LMNB1, MRPL18, SERBP1, AURKB, RCC1, DHCR24, DDR1, ATP5F1C, NFKB1, TOP2B, FLOT1, GYG1, PRDX3, CPSF1, PSMD4, NBN, CELF1, H2AC6,
EIF2S3, RASSF5, AP1B1, PAICS, KRT5, GNL2, PPP2R2B, FERMT1, H2AC7, ALKBH7, TRMT112, MRPS17, CBR3, GSPT1, ATP5F1A, ARPC3, SYMPK, DDX19A, SEC22B, GRSF1, TLN1, THAP11, GRPEL1, PNKP, CAMK2D,
CALR, RBM26, GLO1, SLC25A11, ATP5MG, SEPTIN9, FAM162A, SPATS2L, MRM1, SIK2, TAGLN2, MARS1, TPM3, H2AJ, H2AC4, RALY, LIG3, RPS6KA1, H1-4, SMARCB1, KRT24, PRKCZ, AGBL1, ACOT8, DIAPH3,
CHEK1, PSMB3, AFG3L2, MYO6, SNRPD2, PSMC1, RPL12, EEF1A1P5, SRSF2, CPNE3, ACTA2, WDR33, AIMP2, ATP1A2, MAP1LC3B, FAM151B, HNRNPH2, VTN, TMED7, ENO1, NDUFA13, CAP1, HIRA, YWHAQ, HDAC1,
PSMC6, POLR2C, CPT2, TUBA3C, RPL14, DIS3L2, HM13, MARCKS, MAPKAPK2, H2AC12, TCEAL1, WDR48, H2AC1, CLINT1, HNRNPDL, CRYZ, SMC2, VRK1, YARS1, RBM15, FYCO1, GMPPA, GARS1, TP53, AGFG1,
MAT2A, SRSF4, HNRNPU, XPO6, WDR11, CCT5, BEND5, TK1, EPS15, IFI16, SRRM2, SRPK1, IQGAP2, PYCR3, SEPTIN11, ABCF1, TUT4, HNRNPLL, HADHA, MRPL12, EPB41L1, SYNGR1, MPHOSPH10, ZC3H13, NEDD4,
NAA15, PGD, KHDRBS1, DENND3, ZRANB2, CIZ1, KMT2D, RXRB, RBMXL2, PRPF31, KDM1A, MAIP1, MPG, VASP, EIF2S1, PDIA6, ATG4B, U2SURP, NXF1, EEA1, PEF1, PRKAG2, RAD18, RPL23A, KRT6A,
BMP2K, C19orf53, TOMM70, CYCS, PPIL4, RAB35, NECAP2, PSMD9, PDHA1, GOLGB1, MRPS26, EIF4G3, RFT1, DHX37, HIP1R, DDX5, NOP58, ARFGEF2, MAD2L1, DHX38, YTHDF3, TRIM45, MRPL40, CSTF1, H2BC11,
HTATSF1, SNRPD3, RANBP6, ZC3H4, IL7R, HDAC2, TRMT2A, SLC25A3, EIF3B, TAOK1, COPB2, MRPS22, HNRNPR, HP1BP3, PRPF39, CKB, PWP1, NOP56, SSR3, EEF1G, ERLIN1, DDX21, NAE1, HBZ, GLYR1,
CENPV, SPTBN1, SOX15, YBX1, CSTF2, PNPLA6, EPB41L2, CLNS1A, UTP18, EHD4, IMP3, PRKCB, SCAF4, HSP90B1, RSL1D1, H2BC9, SEC16A, ASCC2, H2BC15, UBB, HNRNPA1L2, MRPS12, GPKOW, PAK4, APEX1,
FTSJ3, DNAJC11, HRNR, EIF3K, CAPZA1, RPL31, RPS19, LUZP2, NELFA, OBSL1, ANP32A, FCF1, FUBP3, UBTF, CDC73, NME1, MRPL15, PLOD3, CCDC85C, YWHAB, DDX23, MRPS18B, GUF1, COBLL1, PURA,
COPS3, DOK1, ZC3HAV1, ANK2, HEXIM2, TMED1, CUL2, AGL, LYPLAL1, U2AF1, ACO2, VPS26A, SERPINB13, NOC2L, DNAJB6, IDS, VCAM1, GSTO1, MRPS9, KRT4, ATXN2L, GABARAPL1, RPS28, DDX6, NME4,
HERC5, MYL4, PDLIM5, PPP2R1B, GTF3C3, TUBB6, EGFR, NSMAF, SUPT16H, CPSF2, LRRC40, NDUFA8, RPS15A, GSTK1, THUMPD1, POLR2B, FDFT1, CANX, H2BC21, TALDO1, RAB1B, PPT1, CDC40, LAMP1, PYM1,
PKP3, IPO4, UHRF1, PRPF38B, PYCR2, PSMC2, KRT13, FUBP1, POLG, ECPAS, TPM4, DYNC2H1, NARS1, POLE, BTAF1, PMVK, SDF4, KPNB1, STBD1, DST, DBR1, PRDX2, DLST, EIF5A, SLC25A18,
MRPL13, COPS6, EP400, GNB4, SRP68, CKAP5, VAPA, DHCR7, PIP4K2A, LONP1, TXN, UNC80, ALKBH2, IPO7, FGFBP1, H1-3, RRS1, OAT, FER, CPT1A, SLK, MAX, TNPO1, DCXR, ALDH3A2,
CTSH, MTREX, S100A7, ZC3H15, RPS8, PTRH2, CSK, RARS2, HSPA5, SRSF6, C3, AGO3, NRF1, GTF3C5, DSP, ARRB1, BUD31, PSMB4, EPB41, CHERP, PLCD3, GNB2, ANKFY1, VDAC1, ATP6V1G2,
YES1, MYO1B, ASF1B, KRT1, PRMT1, CLTB, MRPS35, CHD8, EEF1A1, DDX3Y, CLTA, CBS, PUS7, MTDH, IRS4, CUL5, AGO2, ORC3, PHB2, A1CF, SRI, PPP1CB, PGAM5, LDHA, POLR3F,
ACTL6A, PTCD3, ACTA1, SF1, HARS2, SSR4, MTHFD1L, VAMP8, ATP5ME, PPL, CYP4Z2P, SEC24B, AZI2, THBS1, PUM2, HERC2, LDHB, SYK, H3C15, SMAP2, ACTR3, CDC5L, RFC5, ACAT1, RPS4Y1,
LRRC47, MED1, SLC25A22, MMS19, DNAJB1, COX4I1, MAP1B, SUMO2, SRSF12, ANKHD1, DNAJC10, NAPG, EIF6, RPS5, ULK3, ZBTB1, SART1, DUSP23, FLNC, IQGAP1, ADAR, TMEM160, CYP2C8, RTRAF, KTN1,
CSNK1A1L, PTBP3, APOBEC3C, PSMB6, EIF4B, ERH, RPL38, MAGED1, PECR, RFC1, CLIC1, POLR3C, SRP14, PRKCA, RPS23, SEC23B, SART3, HSD17B8, QKI, CHD1L, RPF2, ZNF638, BUB1, ABCD3, ANXA2,
UFL1, NUF2, RPS4Y2, BAZ1A, DDB2, CDK3, MRE11, POFUT2, POTEF, SQSTM1, ERI1, VPS28, XPA, MAP1S, ABHD12, NSUN5, ARF4, RPS6KA4, ELOC, TNS2, COX17, LSM14B, KRT35, RAE1, RPL36,
RDX, RPS25, KRT3, LYPLA2, SMC3, CLP1, MLF2, HMGA2, SUPT4H1, RSU1, ALB, USP11, LRBA, WDR6, ALG1, TGM3, ARL8A, RBBP5, EIF3I, PCYOX1, PSMC5, RAB7A, CHP1, RPS3, LSM7,
PDCD6, DCTN2, EBNA1BP2, DDX50, BRIX1, USP7, ZC2HC1A, MAP3K14, TMEM214, CLPB, MVP, NDUFV2, KRT85, OLA1, DYNC1LI1, EXOSC7, CORO1B, NCCRP1, ATP2A2, IGHG2, TRIM29, GANAB, MSN, MSH3, LARP1,
CCNB1, DNAJA4, NIPSNAP1, ARF6, NCOR1, GTF2E1, C1QBP, TMX1, GNA14, CCNT1, TOP1, MSH2, IPO8, EIF3L, PPP2R1A, RPS20, HNRNPA1, PRKAB2, GABARAPL2, YLPM1, RPP30, PPID, IKBKE, LMNA, ACOT9,
SPR, DDX39A, TARDBP, MPO, GOLGA7, TPI1, EIF3M, KRT2, HSPB1, NCOR2, SF3A3, ATP5PB, SURF4, POLR3E, NUP188, UBR4, DARS2, H3C2, PSMD6, SFXN1, ACTB, RACGAP1, PRKN, DDX27, AARS1,
PABPC3, H4C6, KIDINS220, KTI12, KLF16, MOV10, SMC4, COPG1, RPL7L1, BOLA2, ASCC3, PEBP1, MAP2K3, PDAP1, AP2S1, MRPS6, PDCD5, MYCBP, ARG1, ZNF326, S100A9, SRRT, MYL6B, RANGAP1, EIF5B,
STAU1, SF3A2, ARID3B, GTF3C2, CMSS1, HSP90AA1, GPC4, AP2M1, HSPA8, SERPINB3, NUDT3, NKRF, PARVB, RBBP7, SRPRB, ACTR2, ABCF3, EIF3C, MYO18A, SEC13, CLIC5, TOE1, F7, RAN, PDHB,
CRYBG1, P4HB, CAVIN3, LRRC15, DDX42, LARS1, TRMT61A, MYO15B, NR2F2, GSK3A, PRPF19, TUBA1C, RAB10, MMP2, HEATR1, SCYL2, XPOT, SERPINB4, TEX10, VCL, MYH9, ALDH9A1, DDRGK1, SND1, TRIM56,
SUPV3L1, AFG2A, SNRPB2, UCHL5, IKBKG, VPS33B, UBE2C, CWF19L1, COASY, TSLIG2, PAK1, HYOU1, SPCS3, PUF60, SNRPE, NBR1, KRT8, G6PD, AKAP1, H2BC26, PHGDH, HAX1, RFC2, SEC31B, SLTM,
DAD1, ZNF346, HEXIM1, PSMA7, BMS1, MOGS, SLC1A3, STAT3, WDR45B, DOCK7, HNRNPA0, EHHADH, HBA2, YAE1, LUC7L, DECR2, RAP2B, EIF4E, EEF1B2, RBBP4, FKBP8, PICALM, CDC42, DDA1, SNRPA1,
APBB1IP, HS2ST1, GATAD2A, KPNA2, SHMT1, SRSF5, GEMIN4, PSMB2, YTHDF2, TUFM, DDX20, DHX9, TMED2, SACK1H, DHX30, DNAH2, EIF1AX, CDK12, ZC3H11A, SKP1, MARK4, MAGOHB, GALK1, CYB5B, FNTA,
ATF7IP, RANBP9, H1-2, H1-10, PDF, PNN, RECQL, TFRC, PRPH, GLUD1, RING1, PSMD2, NDUFAF4, COPE, CAT, PPIH, DCTN1, POLR2E, EIF2A, NASP, TAF1, KRT10, TUBB4B, PCCA, BRD8,
TRIP12, XRCC1, ITGAV, TIMM50, H1-1, UTP14A, RBM4B, UTRN, H2BC3, SRPK2, UBAP2L, SEC24A, NUP37, POLR2A, PIAS2, SF3B3, KBTBD6, ARIH2, ATRX, NSUN2, RPS29, KIF27, CDH2, FHOD1, NDUFA2,
HUWE1, NCAPD2, SRPRA, SLC25A13, THEM6, DDX47, DCD, HNRNPH1, KRT6B, RPL15, KANK2, AKAP8L, JUP, WBP2, ILF2, CDC23, TOX4, CDSN, RPL10L, TNRC6B, NEDD8, CNOT1, SLC25A10, DDX3X, HSP90AB2P,
RARS1, GTF3C1, TEFM, MATR3, RBM15B, CORO1C, LARP4B, PARP2, STK4, SKIC8, FBXO22, CPAP, HEBP1, RIOX1, RAP1B, CALML5, MCCC2, CHTOP, COLGALT1, RPS6, BZW2, IARS1, SIPA1, MKI67, HELLS,
LIN28B, CDK4, NCAPH, EXOC3, PELP1, QPCTL, PSMC4, WAPL, H2AC25, PRPF3, IRAK1, PRKRA, NAPA, MGMT, CHCHD1, CCDC86, MCF2L, MYL12A, GTPBP4, ESYT1, CSE1L, CIRBP, NUP93, ACTC1, TTN,
RPS11, MYL6, ENO2, CEP250, KRT9, EIF4G2, GSTP1, PHB1, TRAPPC3, RPL13, BCLAF1, EPB41L5, USP15, GRWD1, ABCE1, MRPL41, ATAD3A, NPLOC4, TP53BP1, PEG10, PPT2, MYL12B, RBM3, ATM, SLC25A1,
ARL2, PKN2, RPS19BP1, DNAJC13, PGK1, HNRNPK, AKAP8, CHD4, EEF2, RPL22, FLNA, GNAI3, ALDH2, SEPTIN7, RPS6KA6, TSR2, TBL2, F8, RPS9, AK2, SSR1, GSDME, MCM5, ETF1, AKR1C1,
PRKAA2, XRCC6, MLEC, RANBP2, EIF3H, IGHM, SUPT5H, DDX55, YTHDC2, EEF1E1, PRKAG1, KRT7, RPS27L, PRKCSH, CEPT1, TMED9, LLGL1, NSF, NOC3L, LSM4, PFKL, PHF5A, AFDN, POP1, MRPL16,
U2AF2, CNN2, CCDC88C, WWP2, MAMDC2, UBL5, SHROOM3, SPCS1, SEPTIN2, SCO2, RFC3, LSM6, MRPS7, RBM4, PRP4K, SMC1A, NACA, PSIP1, DNAJB5, CSDE1, MTA2, USP34, MARK2, LSM3, TTC1,
FERMT3, MRPS11, AUH, AZGP1, PFN1, EMG1, PRKAA1, RPS24, BROX, HNRNPUL1, PABPC1, MTFMT, XPNPEP3, GM2A, RAB21, ST3GAL3, FMR1, CYB5R3, RPS26, POLR1C, RPL29, POLR1G, RAD23A, POLR3B, EPN1,
NUSAP1, TBC1D2B, ACOT13, LRWD1, MRPS28, TCP1, KCNH2, STRBP, RPL35, CNBP, SNRPF, PRPS2, SNRPD1, CSTF3, MRPL22, TRUB1, PIP, RUVBL1, INTS12, CAMKK2, FARSB, AQR, RBM12B, MAP7D1, PBXIP1,
HSPD1, METTL16, DDX1, RBM12, C18orf32, RBM39, DNAJC7, LARP4, RPS21, LIMA1, ALDH1B1, ATP9A, WDR62, TIA1, TTLL12, CHLSN, BUB1B, ACACA, DNAH1, KYAT3, SLC2A1, SLX9, HNRNPUL2, CFL1, NHP2,
PES1, DHRS7B, TRIM21, EIF5A2, RPL5, SNRPG, MAPK14, MORF4L1, RTCA, LYPLA1, KRT16, RAC1, DYNC1H1, DPY30, RAD50, PKN1, GTF3C4, BANF1, RCN1, NME2, VARS2, ELOB, PIK3R4, SRSF10, TUBA3E,
TNPO2, NUP210, MLH1, SHOC2, RRBP1, PFDN2, TAF15, TRIM28, SERPINH1, CLTC, AGO4, KRT82, SRSF1, BRI3BP, NACC1, EXOSC10, PDPK1, TUBA4A, PAXIP1, GSN, SF3A1, SNRNP200, FASTKD2, MAPRE1, CDIPT,
MAP2K2, STRAP, ATP6V1B2, DOCK2, YTHDC1, PSPC1, MBD3, RPL27, MSH6, GGH, NUDC, INTS13, CSTB, RPLP0, PRPF4, TYMS, HNRNPA3, ADNP, DYNC1I2, TUBB1, ZMPSTE24, SEC61B, RBM8A, ACIN1, RAB1A,
MIF, TICAM2, TKT, VPS13D, LGMN, ALYREF, CASC3, CMAS, TFAM, RPUSD2, NCAPD3, SF3B5, XRCC5, SYNJ2BP, KRT19, CELF2, APOB, TBK1, SLC16A1, INTS3, SRRM1, DNMT1, MRPL23, NUDT1, WDFY3,
H2BC13, SF3B2, PTS, PAIP2, NUP155, GIGYF1, LAS1L, NIPBL, EEF1A2, RPL32, DSC2, HARS1, NDUFS1, GFAP, LRPPRC, ESYT2, FLG2, LANCL1, KIF2A, DDX56, SMARCA4, RUVBL2, MAPK1, KRT73, ENAH,
TIMM10, RAB5C, CCT2, SAMHD1, ZCCHC3, PGRMC1, GRB2, KARS1, CSTPP1, SPTAN1, AHNAK, HDLBP, RNPS1, TARS2, RPS7, IGF2BP3, KPNA1, DAZAP1, BUD23, AUP1, CHDH, GABARAP, SNAP23, MPP2, MCM2,
RBM17, FUS, P4HA2, MDH2, GTF2E2, PSMA5, COL8A1, DDX46, RPL13AP3, IMPDH2, RANBP1, TDRD5, STIP1, MGME1, SCN1A, H2AC19, CLPX, GPC6, SMAD6, NAT10, TRIM25, METTL17, TBKBP1, EXOC4, UBE2M,
ISG20L2, TENM3, RBMX, RIF1, RPL10A, MRPS34, PNKD, ATIC, NDUFA9, LAD1, NOM1, MAGT1, EPRS1, PUS1, GCN1, MRPS23, EIF4H, NDC80, FAM120A, ZFP91, LARP1B, UPF1, FKBP4, ELAVL1, POLD1,
DIAPH1, FSCN1, CRNKL1, RPS12, TPR, POLRMT, KRT71, NUCLEOLIN, BUB3, SF3B1, SETX, UTP23, CPSF6, CALCOCO2, CDC27, MRPS27, RBM22, ALDOC, TGM1, DSG1, SMURF2, EIF4G1, SEH1L, MSI2, BZW1,
RPL7, YARS2, LACTB, MDN1, ESD, ANXA1, KRTCAP2, CPSF3, IGF2R, DDX28, EIF4A1, SSRP1, UNC45A, CTSD, DOK7, ZCCHC8, DIMT1, H2BC12L, PRRC2A, DLAT, PRDX1, HSD17B4, ORC2, ATF2, PFKM,
SNRPB, PRH2, TMEM205, MRPS14, MACF1, XRN2, HK2, TRIP13, HSD17B12, MTHFD1, NMT1, EXOSC2, QARS, COPA, KLHL12, SEC11C, S100A10, EML4, DEPDC7, DCAF1, EXOC5, PPIE, POLD3, YWHAE, ATG4A,
SRSF8, MAP4, MIDEAS, RTCB, ATG7, NQO2, PTBP1, G3BP1, ESR1, TIAL1, ITGB1, ACTG2, LAMA5, AMPD1, CCT6A, SNU13, RPL26, HSPA4L, APOE, ASNS, PGRMC2, TARS1, UQCRC2, TSLIG3B, LGALS1,
POP4, KRT33B, H2BC17, GP1BB, GOLGA2, SCAMP3, CWC15, BAG4, MICU2, CTSA, GRB7, PLRG1, TUBB3, POLDIP3, PSMG1, NOC4L, UTP3, HSPE1, GLA, UBE2L3, NDUFA5, LIMS1, UBE2NL, DDB1, DYNLL1,
MET, POLDIP2, TAF9, CDC16, SMARCC1, RPN1, TECR, BLM, EEFSEC, ACLY, H3-4, HKDC1, NAP1L4, GPRC5A, CCAR1, TUBGCP2, THOC6, EXOSC9, HSPA9, BCL2L2-PABPN1, RRP1B, EIF3E, KHSRP, CRKL, NUP214,
SAFB2, H2BC5, NONO, MICU1, DNAJA2, PPP3CB, CAD

Gene set: RPL8
ribosomal protein L8. Ribosomes, the organelles that catalyze protein synthesis, consist of a small 40S subunit and a large 60S subunit. Together these subunits are composed of 4 RNA species and approximately 80 structurally distinct proteins. This gene encodes a ribosomal protein that is a component of the 60S subunit. The protein belongs to the L2P family of ribosomal proteins. It is located in the cytoplasm. In rat, the protein associates with the 5.8S rRNA, very likely participates in the binding of aminoacyl-tRNA, and is a constituent of the elongation factor 2-binding site at the ribosomal subunit interface. Alternatively spliced transcript variants encoding the same protein exist. As is typical for genes encoding ribosomal proteins, there are multiple processed pseudogenes of this gene dispersed through the genome. [provided by RefSeq, Jul 2008] (NCBI Entrez Gene Database, 6132)
Link: http://www.ncbi.nlm.nih.gov/gene/6132
